Organism: Mus musculus
Source: miEAA, miRTarBase mature

microRNAs (6):
mmu-miR-1188-5p, mmu-miR-128-3p, mmu-miR-466d-5p, mmu-miR-466i-5p, mmu-miR-466k, mmu-miR-466l-5p

microRNA set: Cxcl15
